protein O-linked fucosylation (GO:0036066)
Mus musculus, miEAA, GO Annotations indirect mature

microRNAs (27):
mmu-miR-136-5p, mmu-miR-149-5p, mmu-miR-15a-5p, mmu-miR-1b-5p, mmu-miR-297b-3p, mmu-miR-3089-5p, mmu-miR-329-3p, mmu-miR-34a-5p, mmu-miR-34b-5p, mmu-miR-34c-5p, mmu-miR-362-3p, mmu-miR-362-5p, mmu-miR-466a-3p, mmu-miR-466b-3p, mmu-miR-466c-3p, mmu-miR-466d-3p, mmu-miR-466e-3p, mmu-miR-466f-3p, mmu-miR-466i-3p, mmu-miR-466m-3p, mmu-miR-466n-3p, mmu-miR-466o-3p, mmu-miR-466p-3p, mmu-miR-467g, mmu-miR-665-3p,
mmu-miR-669f-3p, mmu-miR-669m-3p
